Organism: Homo sapiens
Source: Enrichr library Tissue Protein Expression from ProteomicsDB
Set type: proteins with high abundance in a cell line or tissue by mass spectrometry
Resource: https://www.proteomicsdb.org/

Genes (301):
ABCG8, ABITRAM, ACTR3B, ADAM28, ADAM8, ADAMTS7, ADAT1, ADCY9, ADGRD1, ADGRG7, ADRA2A, AHI1, AICDA, ALPK1, ALX1, ANKH, ANKRD13D, ANKRD27, ANKRD39, ANKRD46, ANKRD50, APBB2, APPBP2, AQP4, ARHGAP24,
ARNT, ASXL3, ATN1, ATP11C, ATP13A4, B3GAT2, BACH1, BANK1, BCL3, BEND4, BRDT, BTBD6, BTNL9, C19orf47, CAMSAP1, CAPN13, CASP2, CBX6, CCDC150, CCDC166, CCDC61, CCDC66, CCDC9B, CCNH, CCRL2,
CD19, CDC45, CDCA2, CDCA7, CDK13, CDY1, CEACAM21, CEACAM4, CELSR1, CEP192, CEP76, CERCAM, CHST2, CLEC4E, CLEC5A, CLN8, CLVS1, CRLF1, CSF3, CTDNEP1, CUEDC1, CYP1A1, CYTL1, DAPP1, DENND3,
DEPDC5, DIAPH3, DLG2, DMWD, DOCK4, DRAM2, DUOX1, ECSCR, EGLN2, EIF2AK1, ELK4, ELOA, ESPN, ETS1, ETS2, FAM13B, FAM169BP, FAM171A1, FAM43A, FAM50B, FBXO43, FBXW5, FCER1A, FLCN, FOS,
FRMD6, FZD10, FZD8, GALNT11, GATAD1, GLIPR1, GPR84, GRAMD1A, GRIN2A, GTF3A, HECW2, HGSNAT, HOXA6, HPS4, HRH1, HSPA6, HTR1F, IBTK, IL17RA, INSIG2, INTU, IPCEF1, IRS1, ITPKC, JAML,
KANSL1L, KCNH7, KCNJ5-AS1, KIF14, KIF26B, KLHL27, KLRG2, KRT24, KSR1, LCMT2, LHFPL6, LIAS, LINC02872, LMBR1, LMOD3, LMTK3, LRRC46, LRRC8C, MAP2K5, MAP4K3, MAST3, MATN3, MBTPS2, MCTP2, MEGF6,
MEX3C, MFSD11, MGAT4A, MILR1, MINDY2, MIPOL1, MITF, MKRN1, MLXIP, MRTFA, MTBP, MYF6, NACAD, NEK11, NFAT5, NFE2L2, NOL8, NPFFR1, OR2M3, OR5AS1, OR6F1, PAG1, PALM3, PCDHB15, PCNX3,
PDE10A, PDZD2, PEX12, PHF10, PIM3, PINK1, PLEKHA4, PLEKHG4B, POU2AF1, PPP1R14C, PPP2R5B, PRDM15, PRDM7, PRDM8, PRMT2IP, PRR18, PTCH1, PTPN4, RAD9A, RAG1, RAMP2, RASGRP1, RBMS3, REEP2, RERE,
REST, RGS2, RILP, RIN2, RND1, RNF112, RNF113B, RNF144A, RNF212, RNFT1, RSBN1, RTKN2, S1PR4, SCGB3A2, SCN1A, SDHAF4, SEL1L2, SEMA4C, SETD2, SETD5, SETDB1, SH2B1, SIGLEC7, SLC17A6, SLC1A6,
SLC24A3, SLC25A44, SLC29A3, SLC2A13, SLC35E3, SLC36A1, SLC38A5, SLC39A1, SLC45A4, SLC5A4, SLC6A14, SLU7, SMAD9, SMG6, SMURF2, SNAI1, SP2, SPDYC, SPOPL, SRF, SSTR5, SYNGAP1, TAGAP, TBC1D20, TERF1,
TEX55, TIFAB, TIGD7, TLCD3A, TLR10, TM6SF1, TMEM128, TMEM161B, TMPRSS4, TNFRSF11B, TNRC6A, TNRC6B, TREM1, TRIM10, TRIM15, TRPM3, TSHZ1, TTC13, TTLL4, TUFT1, TYSND1, UBE2E2, UBIAD1, UGT1A7, UNC13C,
USP32, USP35, USP36, VAMP1, WWC3, XAGE2, XXYLT1, YEATS2, YJEFN3, ZBP1, ZBTB46, ZC3H6, ZDHHC18, ZFAND2B, ZFAND4, ZMIZ2, ZNF296, ZNF382, ZNF460, ZNF503, ZNF565, ZNF574, ZNF592, ZNF611, ZNF646,
ZNF749

Gene list: non-small cell lung cancer cell line
